Organism: Homo sapiens
Source: Harmonizome dataset HMDB Metabolites of Enzymes
Set type: metabolite
Association: protein-metabolite associations by manual literature curation
Measurement: association by literature curation

Genes (34):
LPL, APOA4, LIPF, PNLIPRP1, APOB, MTTP, CD36, PLB1, LIPE, APOA5, DGAT1, LIPC, APOA1, CPT1A, LIPG, SLC27A1, APOE, CETP, APOC3, MOGAT2, DGAT2, MOGAT1, MOGAT3, PNPLA3, MGLL,
CES1, PNLIP, PNLIPRP2, LIPA, CPT1B, CPT2, P4HB, CEL, PNPLA4

Gene list: TG(16:0/20:1(11Z)/20:3n6)
Link: http://www.hmdb.ca/metabolites/HMDB44153
